Organism: Mus musculus
Source: Alliance of Genome Resources disease annotations
Evidence codes: IEA electronic annotation

Associated genes (1):
- Actl6b (actin-like 6B): implicated via orthology, IEA based on ACTL6B (Hsa)

Disease: developmental and epileptic encephalopathy 76
A developmental and epileptic encephalopathy characterized by early-onset, usually refractory, seizures, severely delayed global development, hypotonia, peripheral spasticity, and abnormalities on brain imaging that has material basis in homozygous or compound heterozygous mutation in the ACTL6B gene on chromosome 7q22.1.
Identifier: DOID:0112212
Synonyms: ACTL6B-RELATED RECESSIVE EPILEPSY; DECAM; DEE76; developmental delay, epileptic encephalopathy, cerebral atrophy, and abnormal myelination; developmental delay, epileptic endephalopathy, cerebral atrophy, and abnormal myelination; early infantile epileptic encephalopathy 76
Parent terms: is a early infantile epileptic encephalopathy; is a autosomal recessive disease; is a developmental and epileptic encephalopathy
